# atrial heart septal defect 9

Organism: Rattus norvegicus
Source: Rat Genome Database disease ontology annotations
Evidence codes: ISO sequence orthology

An atrial heart septal defect that has material basis in heterozygous mutation in the GATA6 gene on chromosome 18q11.

Genes annotated directly (1):
- Gata6 (GATA binding protein 6): ISO from OMIM; ISO from ClinVar PMID:25741868

Identifier: DOID:0110114
Synonyms: ASD9; atrial septal defect 9
Parent terms: is a autosomal dominant disease; is a atrial heart septal defect
